Disease: neurodevelopmental disorder with microcephaly, cortical malformations, and spasticity
Species: Drosophila melanogaster
Database: Alliance of Genome Resources disease annotations
Description: An autosomal recessive intellectual developmental disorder characterized by developmental delay, microcephaly, impaired speech and ambulation, epilepsy, and cortical malformations, with a relatively wide spectrum of severity ranging from early death to intellectual disability with mild motor impairment, that has material basis in homozygous or compound heterozygous mutation in the TMX2 gene on chromosome 11q12.
Identifier: DOID:0070832
Synonyms: NEDMCMS; VANDERVORE-SCHOT SYNDROME
Parent terms: is a autosomal recessive intellectual developmental disorder; is a microcephaly; is a Muscle Spasticity
Evidence codes: IEA electronic annotation

Associated genes (1):
- CG11007 (uncharacterized protein): implicated via orthology, IEA based on TMX2 (Hsa)
